Organism: Homo sapiens
Source: MSigDB 2026.2.Hs, GO biological process

Members (126):
- UBR5 (ubiquitin protein ligase E3 component n-recognin 5)
- DTX3L (deltex E3 ubiquitin ligase 3L)
- FERMT2 (FERM domain containing kindlin 2)
- MAVS (mitochondrial antiviral signaling protein)
- PRKD1 (protein kinase D1)
- CD36 (CD36 molecule (CD36 blood group))
- SIN3A (SIN3 transcription regulator family member A)
- CCT8 (chaperonin containing TCP1 subunit 8)
- CDK5RAP3 (CDK5 regulatory subunit associated protein 3)
- CCT3 (chaperonin containing TCP1 subunit 3)
- TESK1 (testis associated actin remodelling kinase 1)
- MARK3 (microtubule affinity regulating kinase 3)
- YAP1 (Yes1 associated transcriptional regulator)
- LILRB4 (leukocyte immunoglobulin like receptor B4)
- COPS9 (COP9 signalosome subunit 9)
- XBP1 (X-box binding protein 1)
- TRIM40 (tripartite motif containing 40)
- YWHAB (tyrosine 3-monooxygenase/tryptophan 5-monooxygenase activation protein beta)
- JUP (junction plakoglobin)
- NVL (nuclear VCP like)
- MDFIC (MyoD family inhibitor domain containing)
- PLK1 (polo like kinase 1)
- IPO7 (importin 7)
- SESN2 (sestrin 2)
- GLUL (glutamate-ammonia ligase)
- PRKCD (protein kinase C delta)
- TFRC (transferrin receptor)
- NPM1 (nucleophosmin 1)
- APP (amyloid beta precursor protein)
- RAN (RAN, member RAS oncogene family)
- RBM22 (RNA binding motif protein 22)
- CLDN18 (claudin 18)
- SUMO3 (small ubiquitin like modifier 3)
- TERT (telomerase reverse transcriptase)
- PINX1 (PIN2 (TERF1) interacting telomerase inhibitor 1)
- OTUD7B (OTU deubiquitinase 7B)
- CCT7 (chaperonin containing TCP1 subunit 7)
- HSP90AA1 (heat shock protein 90 alpha family class A member 1)
- HCLS1 (hematopoietic cell-specific Lyn substrate 1)
- TCF7L2 (transcription factor 7 like 2)
- FERMT1 (FERM domain containing kindlin 1)
- WWTR1 (WW domain containing transcription regulator 1)
- NFKBIA (NFKB inhibitor alpha)
- NUP58 (nucleoporin 58)
- ZC3H12A (zinc finger CCCH-type containing 12A)
- ILRUN (inflammation and lipid regulator with UBA-like and NBR1-like domains)
- CCT2 (chaperonin containing TCP1 subunit 2)
- GSK3B (glycogen synthase kinase 3 beta)
- LIMK2 (LIM domain kinase 2)
- TARDBP (TAR DNA binding protein)
- KAT7 (lysine acetyltransferase 7)
- CACNB4 (calcium voltage-gated channel auxiliary subunit beta 4)
- SUMO4 (small ubiquitin like modifier 4)
- CTNNA1 (catenin alpha 1)
- HYAL2 (hyaluronidase 2)
- TGFB2 (transforming growth factor beta 2)
- APOD (apolipoprotein D)
- SUFU (SUFU negative regulator of hedgehog signaling)
- CABP1 (calcium binding protein 1)
- PIK3R2 (phosphoinositide-3-kinase regulatory subunit 2)
- PIN1 (peptidylprolyl cis/trans isomerase, NIMA-interacting 1)
- LARP7 (La ribonucleoprotein 7, transcriptional regulator)
- TGFB1 (transforming growth factor beta 1)
- NMD3 (NMD3 ribosome export adaptor)
- PARK7 (Parkinsonism associated deglycase)
- ATP13A2 (ATPase cation transporting 13A2)
- CHP2 (calcineurin like EF-hand protein 2)
- PARP1 (poly(ADP-ribose) polymerase 1)
- EDN1 (endothelin 1)
- EIF2AK3 (eukaryotic translation initiation factor 2 alpha kinase 3)
- ZPR1 (ZPR1 zinc finger)
- JAK2 (Janus kinase 2)
- SIRT6 (sirtuin 6)
- CDH1 (cadherin 1)
- PIK3R1 (phosphoinositide-3-kinase regulatory subunit 1)
- TCP1 (t-complex 1)
- LATS1 (large tumor suppressor kinase 1)
- CCT4 (chaperonin containing TCP1 subunit 4)
- SUMO1 (small ubiquitin like modifier 1)
- FLNA (filamin A)
- YWHAE (tyrosine 3-monooxygenase/tryptophan 5-monooxygenase activation protein epsilon)
- YWHAZ (tyrosine 3-monooxygenase/tryptophan 5-monooxygenase activation protein zeta)
- LATS2 (large tumor suppressor kinase 2)
- ZIC1 (Zic family zinc finger 1)
- BMP4 (bone morphogenetic protein 4)
- PYHIN1 (pyrin and HIN domain family member 1)
- MCRS1 (microspherule protein 1)
- ORMDL3 (ORMDL sphingolipid biosynthesis regulator 3)
- CCT5 (chaperonin containing TCP1 subunit 5)
- CREBBP (CREB binding lysine acetyltransferase)
- BYSL (bystin like)
- CHP1 (calcineurin like EF-hand protein 1)
- PARP9 (poly(ADP-ribose) polymerase family member 9)
- FAM170A (family with sequence similarity 170 member A)
- TMEM98 (transmembrane protein 98)
- UFM1 (ubiquitin fold modifier 1)
- ECT2 (epithelial cell transforming 2)
- CDKN2A (cyclin dependent kinase inhibitor 2A)
- SIGMAR1 (sigma receptor chaperone 1)
- TRIM28 (tripartite motif containing 28)
- SHH (sonic hedgehog signaling molecule)
- MFHAS1 (multifunctional ROCO family signaling regulator 1)
- AKT1 (AKT serine/threonine kinase 1)
- SMAD3 (SMAD family member 3)
- F2 (coagulation factor II, thrombin)
- HDAC3 (histone deacetylase 3)
- NGFR (nerve growth factor receptor)
- CCT6A (chaperonin containing TCP1 subunit 6A)
- BAG3 (BAG cochaperone 3)
- IPO5 (importin 5)
- EP300 (EP300 lysine acetyltransferase)
- RAB23 (RAB23, member RAS oncogene family)
- PPP3CB (protein phosphatase 3 catalytic subunit beta)
- TPR (translocated promoter region, nuclear basket protein)
- JAK1 (Janus kinase 1)
- MEPCE (methylphosphate capping enzyme)
- TYK2 (tyrosine kinase 2)
- INS (insulin)
- CARD10 (caspase recruitment domain family member 10)
- LEP (leptin)
- MTOR (mechanistic target of rapamycin kinase)
- EFCAB7 (EF-hand calcium binding domain 7)
- DMAP1 (DNA methyltransferase 1 associated protein 1)
- CDK1 (cyclin dependent kinase 1)
- LAMTOR5 (late endosomal/lysosomal adaptor, MAPK and MTOR activator 5)
- POLR1A (RNA polymerase I subunit A)

Gene list: GOBP_REGULATION_OF_PROTEIN_LOCALIZATION_TO_NUCLEUS
regulation of protein localization to nucleus
Exact source: GO:1900180
